# Essential Tremor

Organism: Homo sapiens
Source: DisGeNET, all sources
Class: Disease or Syndrome

Score 0.3 or more (4):
LINGO1, GABRA1, GSTP1, DRD3

Score 0.1 to 0.3 (10):
SLC1A2, CTNNA3, STK32B, DNAJC13, FUS, LRP2, MCF2L, SPCS3, LRRTM3, MIR3681HG

Score below 0.1, mostly text-mined (108):
LRRK2, ETM2, HS1BP3, RTN4R, LINGO2, MAPT, SLC6A3, SNCA, VIM, TENM4, BDNF, CHM, CYP2C19, FMR1, HMOX1, HMOX2, HNMT, LY6E, ATXN3, PRKN, ATXN2, PPARGC1A, CIT, HTRA2, CHCHD2,
ANO3, ADH1B, ALAD, APOB, STS, CACNA1A, CALM1, CALM2, CALM3, CAPG, CAV3, CNR1, CYP2C8, CYP2C9, CYP2C18, CYP2D6, EPO, EWSR1, GABBR1, GABRA4, GABRE, GABRR1, GABRR2, GBA1, IGFALS,
IL1B, KCNS2, MC1R, CD46, MTHFR, NTRK2, PAFAH1B1, PARK3, PITX3, PON1, PPP2R2B, PTBP1, SORT1, ATXN1, ATXN8OS, SCN4A, SCN8A, SLC1A3, SMS, SOD1, YWHAE, PICALM, CACNA1G, HIP1R, TBX4,
SNAP91, ABCB6, AKR1A1, SCN11A, SEPHS1, RPGRIP1L, SF3B1, SRRM2, SMUG1, PDSS1, FGF20, RBMS3, HPGDS, TREM2, TET2, SLC38A7, VPS35, GABRQ, TWNK, PNO1, LRRK1, PANK2, MAK16, CCDC62, ASXL1,
GABRR3, C9orf72, GK5, LINGO4, HCN1, NDUFS7, MIR4639, NOTCH2NLC

UMLS: C0270736
